positive regulation of mitochondrial membrane potential (GO:0010918)
Rattus norvegicus, miEAA, GO Annotations indirect mature

microRNAs (8):
rno-let-7a-5p, rno-miR-138-5p, rno-miR-140-5p, rno-miR-18a-5p, rno-miR-200a-3p, rno-miR-34a-5p, rno-miR-93-5p, rno-miR-9a-5p
